Influenza A virus (A/Memphis/110/1976(H3N2)): curated Gene Ontology annotations
Source: UniProt-GOA
Evidence codes: ISS sequence or structural similarity

host cell cytoplasm (cellular component, GO:0030430)
- PA (Protein PA-X): located in, ISS

host cell nucleus (cellular component, GO:0042025)
- PA: located in, ISS
